G47012YE
Homo sapiens, Enrichr library GlyGen Glycosylated Proteins 2022

Set type: proteins carrying a glycan
Resource: https://www.glygen.org/

Genes (92):
LDLR HPX LTF THBS3 PLG IFNG BGN CHRDL2 CD59 SORT1 GLG1 LAMP2 F10 LNPEP LAMP1 EPO PIGR GLA ORM2 FMOD SLC29A1 APOD GPNMB ORM1 MPZ
LAMC1 PRELP COL6A1 PTGDS ITGA6 BTN1A1 NECTIN1 ITGAL TTYH3 CLU CNN3 CTSC UGGT2 ANPEP ST3GAL1 IGF2R VWF ALCAM CTSD LRP1 CTPS1 FN1 CSN1S1 CLCA2 CPD
REN FUCA2 AZGP1 SCARB2 LPL BPNT2 ART3 LTBP1 PCSK2 FOLR1 SPARC PSAP KNG1 CD44 THBS1 ALPI GOLM2 PRKAA2 ENTPD2 LAMA5 ITGB1 TNC OSTM1 EPCAM CD276
TM9SF3 GGT1 ICAM3 SLC44A2 UMOD ADAM15 PODXL HP TFRC KRT18 GPR107 DSG2 PIP PTK7 PTPRC NAGLU B4GALT3
